Curated Gene Ontology annotations of one organism
Evidence codes: EXP inferred from experiment; ISS sequence or structural similarity

host cell Golgi apparatus (cellular component, GO:0044177)
- L (RNA-directed RNA polymerase L): located in, ISS

host cell Golgi membrane (cellular component, GO:0044178)
- GP (Envelopment polyprotein): located in, ISS

host cell cytoplasm (cellular component, GO:0030430)
- NSS (Non-structural protein NS-S): located in, EXP PMID:28680969; located in, EXP PMID:31040183

host cell endoplasmic reticulum (cellular component, GO:0044165)
- L: located in, ISS

host cell endoplasmic reticulum membrane (cellular component, GO:0044167)
- GP: located in, ISS

host cell endoplasmic reticulum-Golgi intermediate compartment (cellular component, GO:0044172)
- L: located in, ISS

virion membrane (cellular component, GO:0055036)
- GP: located in, ISS

Organism: Heartland virus
